Gene set: Signaling by insulin receptor
Species: Homo sapiens
Database: Enrichr library BioPlanet 2019
Set type: genes taking part in a curated pathway
Resource: https://tripod.nih.gov/bioplanet/

Genes (109):
AKT2 ATP6V0A1 ATP6V0A2 ATP6V0A4 ATP6V0B ATP6V0C ATP6V0D1 ATP6V0D2 ATP6V0E1 ATP6V0E2 ATP6V1A ATP6V1B1 ATP6V1B2 ATP6V1C1 ATP6V1C2 ATP6V1D ATP6V1E1 ATP6V1E2 ATP6V1F ATP6V1G1 ATP6V1G2 ATP6V1G3 ATP6V1H CAB39 CAB39L
CDK1 CRK DOK1 EEF2K EIF4B EIF4E EIF4EBP1 EIF4G1 FGF1 FGF10 FGF16 FGF17 FGF18 FGF19 FGF2 FGF20 FGF22 FGF23 FGF3 FGF4 FGF5 FGF6 FGF7 FGF8 FGF9
FGFR1 FGFR2 FGFR3 FGFR4 FRS2 GAB1 GRB10 GRB2 HRAS INS INSR IRS1 IRS2 KL KLB KRAS MAP2K1 MAP2K2 MAPK1 MAPK3 MLST8 MTOR NRAS PDE3B PDPK1
PIK3C3 PIK3CA PIK3CB PIK3R1 PIK3R2 PIK3R4 PPM1A PRKAA1 PRKAA2 PRKAB1 PRKAB2 PRKAG1 PRKAG2 PRKAG3 PTPN11 RAF1 RHEB RPS6 RPS6KB1 RPTOR SHC1 SHC2 SHC3 SOS1 STK11
STRADA STRADB TCIRG1 THEM4 TLR9 TRIB3 TSC1 TSC2 YWHAB
